Organism: Mus musculus
Source: Rat Genome Database disease ontology annotations
Evidence codes: IEP expression pattern; IMP mutant phenotype; ISO sequence orthology

Genes annotated directly (5):
- H2-Eb1 (histocompatibility 2, class II antigen E beta): susceptibility, ISO PMID:25938667
- H2-Ab1 (histocompatibility 2, class II antigen A, beta 1): susceptibility, ISO PMID:25938667
- Tnf (tumor necrosis factor): treatment, ISO PMID:10862314
- Il2 (interleukin 2): treatment, ISO PMID:10862314
- Il23a (interleukin 23, alpha subunit p19): IEP PMID:26809113; IMP PMID:26809113

Disease: Amebic Liver Abscess
Single or multiple areas of PUS due to infection by any ameboid protozoa (AMEBIASIS). A common form is caused by the ingestion of ENTAMOEBA HISTOLYTICA.
Identifier: DOID:9001365
Synonyms: Abscess, Amebic, Hepatic; amebic liver abscesses; Amoebic Hepatic Abscess; Amoebic Hepatic Abscesses; Amoebic Liver Abscess; Amoebic Liver Abscesses
Parent terms: is a Liver Abscess; is a Parasitic Liver Diseases; is a amebiasis
